juxtaparanode region of axon
Canis lupus familiaris, Gene Ontology annotations

A region of an axon near a node of Ranvier that is between the paranode and internode regions.

Identifier: GO:0044224
Synonyms: juxtaparanodal region; juxtaparanode
Parent terms: is a cellular anatomical structure; part of main axon
Aspect: cellular component
Evidence codes: IBA biological aspect of ancestor; IEA electronic annotation; ISS sequence or structural similarity

Genes annotated directly (2):
- KCNA2 (potassium voltage-gated channel subfamily A member 2): is active in, IBA | located in, IEA; ISS
- KCNA1 (potassium voltage-gated channel subfamily A member 1): is active in, IBA | located in, IEA

Genes annotated directly: located in, IEA (4):
- CNTN2 (contactin 2)
- KCNAB1 (potassium voltage-gated channel subfamily A regulatory beta subunit 1)
- KCNAB2 (potassium voltage-gated channel subfamily A regulatory beta subunit 2)
- LGI3 (leucine rich repeat LGI family member 3)
